microRNA set: regulation of branching involved in salivary gland morphogenesis by mesenchymal-epithelial signaling (GO:0060665)
Species: Rattus norvegicus
Database: miEAA, GO Annotations indirect mature

microRNAs (2):
- rno-miR-214-3p
- rno-miR-34a-5p
